# Endoplasmic reticulum secretory and transmembrane protein insertion system (ER-SECIN)

Organism: Drosophila melanogaster
Source: FlyBase gene groups

Signal recognition particle receptor (SRPR) (2):
- SrpRalpha (Signal recognition particle receptor alpha)
- SrpRbeta (Signal recognition particle receptor beta)

Signal recognition particle (SRP) (8):
- 7SLRNA:CR32864 (Signal recognition particle 7SL RNA CR32864)
- 7SLRNA:CR42652 (Signal recognition particle 7SL RNA CR42652)
- Srp14 (Signal recognition particle 14)
- Srp19 (Signal recognition particle 19)
- Srp54k (Signal recognition particle 54k)
- Srp68 (Signal recognition particle 68)
- Srp72 (Signal recognition particle 72)
- Srp9 (Signal recognition particle 9)

General secretory pathway family (SEC-PF) (9):
- CG13426 (uncharacterized protein)
- CG8860 (uncharacterized protein)
- Sec61alpha (Sec61 alpha subunit)
- Sec61beta (Sec61 beta subunit)
- Sec61gamma (Sec61 gamma subunit)
- Sec63 (Secretory 63)
- Tapdelta (Translocon-associated protein delta)
- TRAM (TRAM)
- Trp1 (Translocation protein 1)

Identifier: FBgg0001957
Child terms with annotated genes: Signal recognition particle receptor (SRPR) (2); Signal recognition particle (SRP) (8); General secretory pathway family (SEC-PF) (9)
